PMC6189100-41467 2018 6739 MOESM5 ESM.xlsx-Feuil1-Supplementary Data 2 Up Regulated mRNA Identified In RNAseq
Homo sapiens, Enrichr library Rummagene signatures

Study: PMC6189100
Set type: gene sets mined from supplementary tables of open-access papers
Resource: https://rummagene.com/

Labelled up (553):
GDI2, GCSH, PSMD11, MPC1, SGK2, NDUFAB1, ACOT1, RPS3A, DCPH1, TPRKB, HMGCS2, MRPL1, SLC6A12, PSMB7, SEC11C, NAA25, COX17, PIK3C2G, UGT2B7, GCHFR, SUCLG1, APOC3, UGT2B15, DGCR6, SERPINB1,
BLVRB, NDUFA11, KARS1, RPS20, GBP7, TFCP2L1, NARS1, TFRC, EXOSC1, ATP5ME, ISOC2, G6PC1, MAGEH1, SLCO1B7, HOOK1, ATP5MC1, RPS14, TSEN15, PSMD8, TRO, TACO1, AGPAT5, PSMC3, SLC25A47, ARG1,
PRLR, MIX23, UQCR10, RPL13A, TMEM135, FAM174C, SULT1A1, SCCPDH, HAO2, UBXN4, WNK3, EIF3E, RPLP1, MRPS18B, CYP2A6, APOH, COPRS, ABCA6, NDUFA1, DMRTA1, CFHR2, PSMB4, BCAR3, ATP5MK, RPS19BP1,
JKAMP, NR5A2, COX6A1, FBP1, TOMM5, FGGY, SERPINA6, MRPL30, SULT1A2, UQCRB, SLC16A1, DGCR6L, MGMT, AKR7L, MTCH2, SHC1, XPOT, GCNT3, TTR, GADD45G, RPLP0P6, OTC, AEN, TMEM14DP, UXT,
KGD4, HINT1, CYP2J2, CSTB, SLC25A20, RPS9, GRHPR, DGAT2, LRRC2, ACOX2, C8A, ETNPPL, SVIP, SESN1, CISD1, INTS10, DDT, CTNNBL1, IVNS1ABP, PSMA2, GAL, AKR7A2, CST6, NDUFS4, PSMB6,
NQO2, SLC17A3, PSMD14, MOCOS, RPS21, MRPL13, SOD1, CAMK2N1, MRPL21, RPSA2, CIAO2B, TEF, CLRN3, NDUFB1, TNFRSF10B, OSTC, TTPA, H2AZ1, CYP39A1, MLH1, TMEM208, CYP4F3, PDK4, MRPL54, ABCG2,
SRPRB, RPS29, POLE4, BNIP3, NDUFAF8, BAX, NDUFA9, FUOM, UGT2B4, MRPL3, TMEM38B, PRSS2, ANP32A, COX7B, PQBP1, ATF4, RPL6, ENTPD5, COX8A, PSMC4, MANEA, CLN8, APOA2, GSTA5, ETFA,
ARRDC3, XDH, GMNC, CYP2C9, ASPDH, PRAP1, NQO1, CISD3, RPS27A, RPSA, TXN, ZNF770, ANP32CP, HSPA9, GPD1, ABCB4, SH3BGRL2, PSAT1, LSM5, AQP11, BBOX1, BRF2, ADRM1, PRSS3, UCHL1,
ME1, RDH11, GJB1, NUPR1, COX7C, DHRS3, CYP2C18, FOXA3, MSRB1, RPL34, UGT2B28, ATP6V1G1, PSMA1, RPS13, TMEM14B, PSMD4, EIF4EBP1, SLC25A13, CMBL, FIS1, UROD, MCTS1, UGT3A1, TF, THNSL1,
ACAT1, PFKFB1, GSTO1, AKR1C3, ANGPTL8, PRDX2, ACSL4, NIT2, CAMLG, ACOT2, CDO1, PKIB, SSBP1, MOGAT2, CISD2, RPLP0, PCTP, TUBE1, MBL2, PSMA7, COIL, PSMD1, FABP1, SOX6, CFHR1,
PRDX1, PSMB3, RITA1, MRPS31, AKR1B10, AADAC, SF3B6, AKR1C2, SCD, RPS4X, DAP3, CSRNP3, TMEM183BP, PSMD7, PET100, MRPL45, WDR3, CDKN1A, COX5B, QRSL1, NSFL1C, MTTP, SLC25A15, LACTB2, CCT8,
PRSS1, SREBF1, GJB2, PTGR1, NDUFB4, RPS24, SLC16A13, PFN2, PANK1, RPS8, RPL7, PHYH, ACSL1, COXFA4, ABCB11, ABCB6, ADD3, CA2, UGT2B11, UGT3A2, TMEM14C, NPW, DNAJC12, PRDM2, SNRPGP15,
TUBB, TNFRSF10C, PSMC2, DDB2, ACSM2B, THRSP, RAB5IF, SLCO4C1, RAB17, AKR1B15, RNFT1, TTC39C, RPS18, EEF1G, DDTL, GPAM, TGFBR1, H2AC20, APOC1, MRPS35, RNF181, UQCRHL, GALM, GBP4, DPM3,
CYB5A, SLCO1B1, COX4I1, GRPEL1, CBR1, EID1, MFSD1, TPMT, SUCNR1, PON1, BCAS2, IDH1, NDUFS6, H1-4, RPL24, ZMPSTE24, PSMA6, CCDC15, INHBE, SMLR1, CYP2A13, CYP2B6, HAX1, COA3, RAD51C,
PPP1R3B, AKR7A3, G0S2, TMEM14EP, MRPL58, PSMA5, XRCC5, RPS5, PSMB2, UQCR11, AGPAT2, PMVK, PSMD3, BHMT2, MRPL41, BLOC1S2, ADH4, PGP, DBI, SLC25A5, FMO5, NAT8B, MAP2K2, RPL21, CHCHD6,
FOCAD, SLC7A11, RPS27, PRSS3P2, PTP4A2, ZNF341, TUBA1B, GSTA2, PGLYRP2, RNF5, MAP10, CTSH, RPS16, SLC7A2, GC, MRPL57, AGMO, KEAP1, A1CF, CDS1, FES, SLC27A2, DMAC1, SELENOH, MSRA,
RSL24D1, AZGP1, F13B, COX7A2, DDIT4, SDHAF3, GSTA3, PLK2, SLC25A33, DNAJC17, RPL9, USO1, PCK2, FH, CAT, APOA5, RPL10A, IDE, PIR, PSMC1, PRRG4, PRADC1, DAO, ATP5PD, PSMB1,
UQCRC1, HSD17B12, ZNF32, TIMM10, TWF2, SULT1B1, PLG, APOA4, TMEM183A, RRM1, ARL4D, EI24, NDUFB9, CYP2C19, TNFRSF10D, SF3B5, HADH, FGF21, FADS2, LETMD1, COX7A2P2, FMO3, AMBP, MRPL46, OXT,
RPL27, CEBPA, TALDO1, NDUFS2, ASNS, CCDC34, CYC1, KLF7, PCK1, LGALS4, CCL23, PIPOX, SNX4, DRG1, EMC3, SNRPG, CTH, EIF3K, GSTA1, ATP1B1, CCNG1, EMC7, PSMD6, SLCO1B3, UPB1,
GAMT, TPI1, NAA20, TOMM7, VLDLR, RPS19, SDHB, FASTKD2, CREG1, NDUFA8, MRPL15, PHF5A, COQ3, SLC17A1, NDUFB7, NDUFB5, UGT2B17, RPL14, SEC61B, TNFRSF10A, CHAC1, ACSM2A, SMDT1, C8B, POMP,
PSMB5, BSCL2, RPL12, HSDL2, HACD3, ALG8, TBK1, RPL11, TM7SF3, AKR1C1, ATP5MC3, ELOB, SMIM10L1, SDSL, RPS10, ATF5, LSM10, ECI2, DECR1, SERPINC1, TBCE, ETFB, F2, EIF3L, GHITM,
GYS2, AKR1C4, MRPS15, UQCRH, SULT1A4, POP1, UGT2B10, TNFSF10, ANAPC16, DNAJC22, CCL15, RPL3, PRODH2, CSTA, ACSL5, KCNK5, GLUL, SCGN, EPRS1, TIMM17A, PTPRF, SULT1A3, NAT8, CYP2A7, RPL39,
RPS12, PPA2, SORD
